Organism: Candida albicans SC5314
Source: Gene Ontology annotations
Aspect: molecular function
Evidence codes: IBA biological aspect of ancestor

Genes annotated directly (1):
- CAALFM_C102220CA: enables, IBA

GO term: NAD(P)HX epimerase activity
Catalysis of the reactions: (6R)-NADHX = (6S)-NADHX and (6R)-NADPHX = (6S)-NADPHX.
Identifier: GO:0052856
Parent terms: is a racemase and epimerase activity
